Organism: Homo sapiens
Source: Rat Genome Database disease ontology annotations
Evidence codes: IAGP association of genotype and phenotype

Genes annotated directly (1):
- RNF2 (ring finger protein 2): IAGP from ClinVar; IAGP from OMIM; IAGP from ClinVar PMID:25741868

Disease: Luo-Schoch-Yamamoto syndrome
A autosomal dominant intellectual developmental disorder characterized by global developmental delay and impaired intellectual development apparent from infancy that has material basis in heterozygous mutation in the RNF2 gene on chromosome 1q25.
Identifier: DOID:0070416
Synonyms: LUSYAM; RNF2-ASSOCIATED NEURODEVELOPMENTAL CONDITION
Parent terms: is a autosomal dominant intellectual developmental disorder
